# intracellular distribution of mitochondria

Organism: Drosophila melanogaster
Source: Gene Ontology annotations
Aspect: biological process
Evidence codes: IBA biological aspect of ancestor; IMP mutant phenotype

Any process that establishes the spatial arrangement of mitochondria within the cell.

Genes annotated directly (5):
- clu (clueless): involved in, IBA
- Drp1 (Dynamin related protein 1): involved in, IBA
- Khc (Kinesin heavy chain): involved in, IMP PMID:22649226
- Lrrk (Leucine-rich repeat kinase): involved in, IMP PMID:21159966
- Pink1 (PTEN-induced putative kinase 1): involved in, IMP PMID:22396657

Identifier: GO:0048312
Synonyms: mitochondria positioning within cell; mitochondrion positioning within cell
Parent terms: is a mitochondrion distribution
